Transcription factor: AHRR (aryl hydrocarbon receptor repressor)
Species: Homo sapiens
Database: ChEA3 tissue library, innate immunity
Content: genes co-expressed with the factor in samples of this tissue

Co-expressed genes (300):
EXOC3, XYLT1, CTD-2228K2.1, PIK3R5, MAFB, NAB2, LMTK1, TPD52L2, RASAL1, LACC1, MYO9B, EEPD1, SLC36A1, DAGLA, LMNA, CAPZB, TMEM51, PLEKHO2, HPCAL1, SSH1, DNMT1, CYP1B1, FUCA1, CSF1R, IFNGR2,
ITGA5, TATDN2, UAP1L1, ZNF646, SEMA6B, HS3ST1, TPCN1, KCNAB2, CERS2, APMAP, C3orf62, UBE2Q1, MEF2A, TMEM250, SLC10A3, STAB1, HMGXB3, GRAMD4, GPR68, GGA1, LIMS1, RAB5C, FERMT3, USP4, FAM20C,
ANKH, RP11-65B7.2, PLEC, STK40, PLCB3, THBD, ABHD12, PLEKHM2, MAP1S, GAS7, RTL5, PCYT1A, FAM151A, ACVR1, RXRB, SRF, RCBTB2, ABHD17A, PPIF, NISCH, TREML1, SLC23A2, LPAR6, TFE3, P2RY11,
ARMC9, TESK1, HEYL, LGMN, SCAMP2, AGAP3, MACROH2A1, DNASE1L1, SPI1, FCGRT, IL6R, COL23A1, RAP1A, MIER2, E2F4, TPBGL, CARD19, SH3TC1, PLOD3, ACIN1, SLC39A13, FAM78A, DENND4B, C5AR1, CLN8,
STX1A, BAHD1, RGL2, IRAK1, RXRA, SELENOP, BRPF1, STK10, PACSIN2, SH3GL1, GNA12, ENG, TNFRSF12A, TNS1, CALHM2, CNOT11, CD163L1, ST3GAL6, SMG5, TRAF3, PHAF1, SLC7A8, RAB7B, PTGS1, MYO1E,
TOR4A, CD180, ARRDC2, SNX9, SMAD6, RASA3, NIBAN2, TRPM2, PHF23, PHRF1, PABPC4, PPP1R12C, EDC4, SNX8, ULK3, WHRN, RAB35, IFFO1, MAEA, MPP1, NPC2, C8orf58, HPS1, SERPINB8, RPS6KA2,
GPX1, VASP, APH1A, ITGB5, PLEKHM1, LTAP1, FMNL1, RP11-2C24.9, PHC2, KREMEN2, ATOSB, C15orf62, SLC17A5, PIP4P1, TOLLIP, GLMP, CRYL1, HGS, ECM1, KLHL26, SLC43A3, ADARB1, TEPSIN, HTR7, KCNQ1,
HTR2B, ZDHHC5, LHFPL2, CLN6, TPRA1, DCAF15, GRN, CH507-9B2.1, ENTR1, MERTK, RP11-1K3.1, PDE4A, BAX, SLC43A2, ZNF703, ABHD16B, IFNAR2, EMILIN2, PRELID3A, ITM2B, ARPC4, GCLC, TJAP1, IER5L, CSGALNACT2,
LILRB5, RUSC2, CLCN7, PLPBP, CMKLR1, RNF224, SQSTM1, PPP6R1, HPS6, DNAJC5, CC2D1B, ADORA3, FADD, NQO2, NFKBID, SUMO3, C11orf68, GAS2L1, IRF5, CLK2, TPP1, PMPCA, RCC2, MAN2B1, ZYX,
SH3BP1, PPP1R37, RNF185, KLF13, MAP7D1, ISG20L2, AP1B1, ZFYVE28, GRB2, PHETA1, TNFRSF1A, HCLS1, GGA3, UNC5B, PLXNB2, ZNF746, CHPF2, NACC1, SORBS3, MYH9, SLC8B1, NRROS, PDXK, ARPC5, DNASE2,
EFHD2, FHOD1, ANAPC2, TDP2, RAB1B, SSBP4, VAV3, SUPT6H, TEX261, RB1, SYT6, APBB3, SEPTIN9, ADAP2, VPS37C, RPTOR, CBFB, SHB, ERMAP, ICOSLG, RGS10, MKNK1, GANAB, RAB3IL1, CD109,
TMEM259, RP3-369A17.2, ADAP1, INO80E, RING1, RP11-550F7.1, IKBKB, MBP, LRP5, TFEB, HMOX1, RAPGEF1, SACK1G, USF2, GNPDA1, PI4K2A, KLF16, TRAPPC14, ARRB2, BAIAP2, HS1BP3, HEBP1, AC011290.5, DHX34, ABI3
